ruffle membrane
Caenorhabditis elegans, Gene Ontology annotations

The portion of the plasma membrane surrounding a ruffle.

Identifier: GO:0032587
Parent terms: is a cell projection membrane; is a leading edge membrane; part of ruffle
Aspect: cellular component
Evidence codes: IBA biological aspect of ancestor

Genes annotated directly (2):
- plc-3 (1-phosphatidylinositol 4,5-bisphosphate phosphodiesterase gamma plc-3): is active in, IBA
- efa-6 (Exchange factor for Arf-6): is active in, IBA
